Organism: Mus musculus
Source: MSigDB 2026.2.Mm, GO biological process

Members (171):
Fut7 Il1b Ptpn1 Smarcc1 Trib3 Eif4ebp1 Cav2 Nr1h4 Srebf1 Hmga1 Prkcb Opa1 Zbtb7b Igfbp1 Pak1 Nucks1 Ncl Gsk3a Insrr Mtcl2 Socs3 Zfp106 Atp6v0a2 Sorl1 Pik3r1
Mzb1 Pdk2 Enpp1 Pip4k2a Atp6v1h Mup11 Igf1r Lonp1 Gpld1 Atp6v1c1 Prkaa1 Ptpre Pip4k2b Atp6v1d Mup2 Rhoq Ogt Pid1 Raf1 Sh2b2 Ptpn11 Erfe Rpe65 Sirt1 Foxo1
Ndel1 Obp2a Pdpk1 Mup5 Pde3b Lmbrd1 Eif4ebp2 Mapkap1 Csrp3 Col6a1 Marcks Irs3 Irs2 Agt Gpr21 Igf2 Sesn3 Bcar1 Pik3r3 Mstn Pik3ca Ahsg Pip4k2c Plcb1 Gkap1
Irs4 Ptpra Mup4 Osbpl8 Ins1 Apc Akt1 Ptpn2 Atp6v1a Tsc2 Mtor Inppl1 Atp6v1f Hras C2cd5 Dnai1 Rbx1 Ctsd Atp6v0e Rps6kb2 Blvrb Slc2a8 Mapk3 Fbxw8 Socs1
Foxc2 Ptprj Phip Mapk1 Grb10 Slc27a4 Sos1 Slc39a14 Lep Src Atp6v0d1 Ide Foxo4 Mfn2 Shc1 C1qtnf12 Ptprf Socs7 Sorbs1 Atp6v0c Srsf3 Inpp5k Rps6kb1 Grb14 Appl1
Map2k1 Tns2 Serpina12 Tnf Atp6v0b Mir494 Prkcd Kank1 Nck1 Fer Bcar3 Grb2 Snx5 Cul7 Rela Blvra Zfp592 Ankrd26 Ffar3 Akt3 Ins2 Ucn2 Insr Pik3r2 Rbm4
Vwa2 Mup3 Igf1 Prkca Gsk3b Mup1 Mir143 Atp6v1g1 Irs1 Prkcq Ncoa5 Adipor1 Stxbp4 Akt2 Rarres2 Prkcz Nucb2 Sos2 Sik2 Pdk4 Trim72

Set: GOBP_INSULIN_RECEPTOR_SIGNALING_PATHWAY
insulin receptor signaling pathway
Exact source: GO:0008286
